Organism: Homo sapiens
Source: ChEA3 tissue library, hematopoietic
Content: genes co-expressed with the factor in samples of this tissue

Co-expressed genes (300):
KRTAP19-11P, RP11-541G7.4, CST12P, TRBV22OR9-2, RP11-32B5.5, RP11-802H3.1, KRTAP12-2, DCDC1, RP11-12N13.2, CTD-2008P7.7, OR3A5P, RP11-138C24.2, TAAR9, NEK4P1, OR9I3P, RP11-444C12.1, RPL23AP34, APOA4, CTB-14A14.1, AC009237.10, OR11J2P, CSNK1G3, RP5-1114G22.1, RP11-19J5.1, ATE1OSP,
BCL2L12P1, MACC1, CABP2, TRABD2A, AC079781.8, TMEM235, OR1G1, IGLVIV-66-1, C2orf72, RP11-143H17.1, RNF6P1, RP11-1137G4.4, SPAG6, LTN1, SLCO1A2, L1TD1, HLFP1, RP11-794P6.2, KCNG4, GML, ZNF492, ZNF786, VIPR2, LECT2, OR52E4,
OR7E10P, RP11-108M12.2, KRTAP10-11, DNAAF1, OOSP2, EPHA3, PEDS1, TM2D3, RP11-312B18.1, RP11-815I22.1, RP11-546B8.6, HPRT1P2, VSTM1, MTCO1P6, RP11-545A16.3, GLB1L3, ATP6V0CP3, RP11-484L7.1, RP11-382D8.5, EIF4E1B, FBXO24, CNTNAP3B, MOGAT3, MTCO1P51, CYP1A2,
RYR2, KIR3DX1, PPY2P, SAMD4A, NPFFR1, AC003682.17, PROSER3, COL6A4P1, CA5A, DACT3, C2CD3, ARMC9, C5AR2, PITX3, DRAXIN, CHST6, MEPCE, SENP8, ZNF382, A1BG, RP11-672F9.1, FOXK1, PCDHA4, TACC2, HAMP,
FBLIM1, SCIN, EPO, CTC-327F10.1, MTG2, ANGPTL8, TTC22, ADAM30, VN1R104P, FKBP4P7, ADGRG2, SUMF1, WFDC1, PIGR, CPT1C, PLA2G4C, RP5-890O15.3, SSTR2, PCDHB1, RIMS2, TCF23, RP6-191P20.3, PYGM, HCAR1, CFAP74,
PDE4C, RP11-415H23.4, SLC29A4, ADAMTS4, SCN3B, CTD-2568A17.1, ZNF969P, TSLIG3C, USHBP1, ADAM29, FGFR2, CRPPA, BMPR1A, EML1, EIF4BP4, GTF2IP7, TMEM130, GJC1, AC073065.3, IQANK1, ANKS4B, FAM74A4, TSPAN10, TLCD2, ZNF843,
STMND1, PRKN, YWHAQP5, CCDC172, PTPN14, PNMA2, PLPP2, SULT2A1, MPV17L, CTRC, CNDP1, CYP21A1P, TRPV3, MARVELD3, TFAP4, GGT6, HMGB1P39, Z97634.3, SLC28A2, MOBP, ONECUT3, ZBTB8B, MYH7B, RP11-473P24.2, C9orf85,
KCTD19, RP11-81H14.4, IYD, PGBD5, ZNF530, COL20A1, DENND2A, SLC14A2, AC110926.4, NEK10, ITIH5, FUT2, WTIP, SLC1A6, PCDHGB8P, KLF8, FER1L4, SLC19A4P, ARHGEF4, MYO15A, KCNE4, SLC7A14, EYS, GHR, SYNPO2L,
PTK6, CYP4F8, SFTPB, P2RX5-TAX1BP3, PCDHA9, RP1-34L19.1, LGI1, GALNTL5, UQCRHL, RP11-15G8.1, WDR83, PSPN, PRR19, CFAP221, GYG2P1, AC008565.1, SH2D3A, ZC3H14, SVOP, MAS1, CYSLTR1, LASP1NB, CCT6A, CATSPERG, MDS2,
C2orf92, SLC51A, RPLP0P2, FFAR2, SCRG1, MEIOC, ZNF713, SPIRE2, SLC52A1, LRRC74B, PRR27, RP11-286N22.8, STAC2, GTF2IRD1, ZNF774, TERB1, MYH4, ACBD7, HAP1, MGAT4C, TRAV23DV6, TMC7, HNRNPA1L3, POTEC, RP11-12A20.7,
LRRC74BNL, OPA3, DBP, SAMD5, RERG, VSTM4, KSR2, RBM22P2, TNFSF14, TVP23A, C1QTNF6, ATP6V1G1P6, ZNF674, CCDC27, FBXO27, REXO1L1P, RP11-395C17.1, SHH, CNTNAP3, ZNF429, COLEC12, NMNAT1, SLC36A2, WNT9B, CX3CL1,
ZNF793, RP1-296G17.3, ZNF829, PCDHGA8, UPB1, AC073657.1, SRGAP3, CTD-2623H2.7, TRMT10B, PRSS27, ARPIN, ZIM3, DISP2, RGS9, CTC-543D15.1, AC016712.1, CYP3A43, SLC60A2, MAPT, MOCOS, ZNF483, BCAS4, ADGRF1, PDCD6IPP2, TYRO3

Transcription factor: ZNF442 (zinc finger protein 442)
